GO term: tRNA pseudouridine synthesis
Species: Aspergillus nidulans FGSC A4
Database: Gene Ontology annotations
Description: The intramolecular conversion of uridine to pseudouridine in a tRNA molecule.
Identifier: GO:0031119
Parent terms: is a pseudouridine synthesis; is a tRNA modification
Aspect: biological process
Evidence codes: IBA biological aspect of ancestor; IEA electronic annotation

Genes annotated directly (3):
- ANIA_03170 (pseudouridine synthase DEG1): involved in, IBA; IEA
- ANIA_00984 (pseudouridine synthase PUS7): involved in, IEA
- ANIA_06165 (pseudouridine synthase PUS2): involved in, IBA; IEA
